# GO0006890 retrograde vesicle mediated transport golgi to er

Organism: Homo sapiens
Source: miEAA, miRWalk GO mature

microRNAs (58):
hsa-let-7a-5p, hsa-let-7b-5p, hsa-let-7e-5p, hsa-let-7f-5p, hsa-miR-1-3p, hsa-miR-100-5p, hsa-miR-106b-3p, hsa-miR-106b-5p, hsa-miR-10a-5p, hsa-miR-122-5p, hsa-miR-124-3p, hsa-miR-1260b, hsa-miR-1296-5p, hsa-miR-1301-3p, hsa-miR-130b-3p, hsa-miR-130b-5p, hsa-miR-149-5p, hsa-miR-155-5p, hsa-miR-16-5p, hsa-miR-17-5p, hsa-miR-185-5p, hsa-miR-186-5p, hsa-miR-18a-3p, hsa-miR-192-5p, hsa-miR-193b-3p,
hsa-miR-195-5p, hsa-miR-21-5p, hsa-miR-215-5p, hsa-miR-23b-3p, hsa-miR-26a-5p, hsa-miR-26b-5p, hsa-miR-296-3p, hsa-miR-30a-5p, hsa-miR-30b-5p, hsa-miR-30c-5p, hsa-miR-320b, hsa-miR-324-3p, hsa-miR-324-5p, hsa-miR-335-5p, hsa-miR-345-5p, hsa-miR-361-5p, hsa-miR-375-3p, hsa-miR-421, hsa-miR-423-3p, hsa-miR-423-5p, hsa-miR-484, hsa-miR-548b-3p, hsa-miR-615-3p, hsa-miR-652-3p, hsa-miR-7-5p,
hsa-miR-744-5p, hsa-miR-769-3p, hsa-miR-877-3p, hsa-miR-92a-3p, hsa-miR-92b-3p, hsa-miR-93-3p, hsa-miR-93-5p, hsa-miR-98-5p
